# toll-like receptor signaling pathway (GO:0002224)

Organism: Drosophila melanogaster
Source: FlyEnrichr library GO Biological Process GeneRIF Predicted zscore
Set type: genes predicted for the term from their co-expression with genes already linked to it

Genes (19):
koi, RtGEF, stac, Ptp4E, Tak1, Rok, Ino80, cnk, Pak3, polybromo, trr, Polr2A, Sara, snama, dos, emb, pds5, Atg2, hop
